Relations of Homo sapiens CD93 in curated interaction databases, through Pathway Commons

CD93 interacts with ACP2 (IntAct/BioGRID) [PMID 28514442]; ACTB (BioGRID) [PMID 33961781]; ALG3 (BioGRID) [PMID 33961781]; ARHGAP15 (BIND/BioGRID/HPRD) [PMID 15459234]; ASPH (IntAct/BioGRID) [PMID 28514442, 33961781]; BAG4 (IntAct/BioGRID) [PMID 25036637]; BAG6 (BioGRID) [PMID 21988832]; C1QA (HPRD) [PMID 9476117]; CLDND1 (IntAct/BioGRID) [PMID 28514442, 33961781]; CNTNAP1 (IntAct/BioGRID) [PMID 28514442, 33961781]; COL1A1 (HPRD) [PMID 1377218]; COL1A2 (HPRD) [PMID 1377218]; COL4A1 (HPRD) [PMID 1377218]; COL4A2 (HPRD) [PMID 1377218]; COL4A3 (HPRD) [PMID 1377218]; COL4A4 (HPRD) [PMID 9136074]; COL4A5 (HPRD) [PMID 1377218]; COL4A6 (HPRD) [PMID 1377218]; COPS5 (IntAct/BioGRID) [PMID 21988832]; CRK (IntAct) [PMID 17474147]; CUEDC1 (BioGRID) [PMID 33961781]; ECSIT (IntAct/BioGRID) [PMID 28514442, 33961781]; F12 (HPRD) [PMID 11204562]; GIPC1 (BIND/BioGRID) [PMID 15459234, 15819698]; ITGB1 (BioGRID) [PMID 29763414].
CD93 interacts with KCTD17 (IntAct/BioGRID) [PMID 28514442, 33961781]; KIR2DL2 (HPRD) [PMID 9476117]; KNG1 (BioGRID/HPRD) [PMID 8710908, 12213329]; MBL2 (HPRD) [PMID 9476117]; MEMO1 (IntAct/BioGRID) [PMID 28514442, 33961781]; MMRN2 (BioGRID) [PMID 29763414]; MSN (BIND/HPRD) [PMID 15819698]; MYD88 (BioGRID) [PMID 21988832]; NUP43 (BioGRID) [PMID 26912792]; ORC4 (IntAct/BioGRID) [PMID 28514442]; PEX5 (BioGRID) [PMID 33961781]; POTEF (BioGRID) [PMID 33961781]; RANBP1 (BIND/HPRD) [PMID 15459234]; RARS1 (IntAct/BioGRID) [PMID 28514442, 33961781]; RNF114 (IntAct/BioGRID) [PMID 28514442, 33961781]; SCYL1 (BIND/BioGRID/HPRD) [PMID 15459234]; SFTPA2 (HPRD) [PMID 9476117]; TENT5A (IntAct/BioGRID) [PMID 21988832]; TMOD1 (BioGRID) [PMID 33961781]; UBQLN2 (BioGRID) [PMID 21988832].